GO term: kringle domain binding
Species: Macaca mulatta
Database: Gene Ontology annotations
Description: Binding to a kringle domain. Kringle domains are protein domains that fold into large loops stabilized by 3 disulfide linkages, and are important in protein-protein interactions with blood coagulation factors.
Identifier: GO:0036143
Parent terms: is a protein domain specific binding
Aspect: molecular function
Evidence codes: IEA electronic annotation

Genes annotated directly (1):
- CLEC3B (C-type lectin domain family 3 member B): enables, IEA
